ascending colon cancer
Danio rerio, Alliance of Genome Resources disease annotations

Identifier: DOID:218
Synonyms: Ca ascending colon; malignant neoplasm of right colon; malignant tumor of ascending colon
Parent terms: is a colon cancer
Evidence codes: IEA electronic annotation

Associated genes (1):
- pole (polymerase (DNA directed), epsilon): implicated via orthology, IEA based on POLE (Hsa)
